Organism: Homo sapiens
Source: Harmonizome dataset GO Biological Process Annotations 2015
Set type: biological process

Genes (1):
MESP1

Set: cardioblast migration
The orderly movement of a cardiac progenitor cell to form the heart field. Cardiac progenitor cells are non-terminally differentiated, mesoderm-derived cells that are committed to differentiate into cells of the heart. A cardioblast is a cardiac precursor cell. It is a cell that has been committed to a cardiac fate, but will undergo more cell division rather than terminally differentiating. (Gene Ontology, GO_0003260)
Link: http://amigo.geneontology.org/amigo/term/GO:0003260
